RNA-binding protein and cell line: RNF187 K562
Species: Homo sapiens
Database: ENCODE eCLIP, as collected in the RBP Gene Set Collection v1.0
Content: genes whose RNA carries reproducible eCLIP peaks of the protein in the named cell line

Bound RNAs (151):
ACSM3 ADAM10 AHNAK AKT2 ANKRD10 ANKRD12 ASIC4 ATF7IP2 ATXN2L B3GALT1-AS1 BRAF BRIP1 CBFA2T3 CCDC144NL-AS1 CCDC26 CD53 CENPF CEP295 COA1 COG5 CPED1 CPSF6 DDX17 DENND4A DHRSX
DMTF1 DNAH14 DSCR4 DTL ELP4 EPIC1 FAF1 FAM182B FBXL13 FOXJ3 FUBP1 FUS GABRE GABRG3 GAPDHP43 GLCCI1 GMDS-DT GOLM2 HERC1 HERC2P3 HNRNPA3 HNRNPDL HSPA1A ICAM5 ITFG1
JAK2 KAT6A KCNJ6 KCNQ1OT1 KHDC4 KIAA1328 LAMTOR5-AS1 LENG8 LINC00470 LINC00534 LINC01029 LINC01089 LINC01194 LINC01606 LINC01876 LINC02476 LINC02506 LINC02882 LINC03009 LUC7L3 LY6G5B MAPK8 MARCHF3 MAT2A MBNL1
MBOAT2 MCL1 MGC4859 MHENCR MICALL2 MIR210HG MIR3171HG MIR497HG MMS22L MON2 MPC1 MTCO3P11 NEAT1 NEK7 NFE2L2 NIFK-AS1 PCGF3-AS1 PKP4 PLCL1 PLD5P1 PNISR PPME1 PPP2R5C PRC1 PRH1
PRKCA PRR4 PRSS21 PSMA1 PUM1 PYDC2-AS1 RBM41 RC3H2 RHOF RPL32P32 RPRD1A SCARNA9 SCHLAP1 SCLT1 SENP5 SLC38A1 SMYD3 SNHG16 SNHG26 SNHG30 SNORD1A SNORD7 SNORD90 SNORD93 SPIDR
SRPK1 SRSF6 STEAP1B STXBP5 SUGP2 SYCP2L TAF4B TAS2R14 TBC1D5 TBL1X TIMM23B TIMM23B-AGAP6 TRIM52-AS1 TTC17 USP25 USP32 USP47 WDR26 XACT XIST YY1-DT ZBED1 ZNF292 ZNF37A ZNF441
ZNF512
